Organism: Homo sapiens
Source: Harmonizome dataset HMDB Metabolites of Enzymes
Set type: metabolite
Association: protein-metabolite associations by manual literature curation
Measurement: association by literature curation

Genes (34):
LPL PNPLA4 CEL MOGAT2 DGAT2 LIPC LIPA DGAT1 PNLIPRP2 CPT1A APOC3 LIPG CPT2 CPT1B APOA4 PNPLA3 APOA1 APOA5 APOB LIPF MOGAT1 CETP SLC27A1 LIPE MTTP
PLB1 CD36 PNLIP P4HB CES1 MGLL MOGAT3 PNLIPRP1 APOE

Gene list: TG(24:1(15Z)/18:1(9Z)/20:4(5Z,8Z,11Z,14Z))
Link: http://www.hmdb.ca/metabolites/HMDB52082
